MONOMAC1
Homo sapiens, Harmonizome dataset CCLE Cell Line Gene CNV Profiles

Human acute monocytic leukemia cell line; established from the peripheral blood of a 64-year-old man with relapsed acute monocytic leukemia (AML FAB M5) in 1985 following myeloid metaplasia. Simultaneous sister cell line of MONO-MAC-6. (BRENDA Tissue and Enzyme Source Ontology, BTO_0003928)

Set type: cell line
Association: gene-cell line associations by copy number variation of gene across cell lines
Measurement: copy number variation by microarray

High copy number (105):
- SPANXA2-OT1 (SPANXA2 overlapping transcript 1)
- APOBEC3D (apolipoprotein B mRNA editing enzyme catalytic subunit 3D)
- APOBEC3C (apolipoprotein B mRNA editing enzyme catalytic subunit 3C)
- ACYP2 (acylphosphatase 2)
- AGAP6 (ArfGAP with GTPase domain, ankyrin repeat and PH domain 6)
- SFTPA2 (surfactant protein A2)
- WASHC2A (WASH complex subunit 2A)
- ASAH2 (N-acylsphingosine amidohydrolase 2)
- ASAH2B (N-acylsphingosine amidohydrolase 2B)
- A1CF (APOBEC1 complementation factor)
- ADAMTS7P1 (ADAMTS7 pseudogene 1)
- GOLGA6L10 (golgin A6 family like 10)
- NLGN1 (neuroligin 1)
- MIR605 (microRNA 605)
- ANXA2P3 (annexin A2 pseudogene 3)
- CSTF2T (cleavage stimulation factor subunit 2 tau variant)
- SGMS1 (sphingomyelin synthase 1)
- DNAJC12 (DnaJ heat shock protein family (Hsp40) member C12)
- EIF5AL1 (eukaryotic translation initiation factor 5A like 1)
- MBL2 (mannose binding lectin 2)
- LRRTM3 (leucine rich repeat transmembrane neuronal 3)
- FAM133CP (family with sequence similarity 133 member C, pseudogene)
- LINC01553 (long independently transcribed non-coding RNA 1553)
- CCDC6 (coiled-coil domain containing 6)
- MRLN (myoregulin)
- NRBF2 (nuclear receptor binding factor 2)
- SLC16A9 (solute carrier family 16 member 9)
- CDK1 (cyclin dependent kinase 1)
- JMJD1C-AS1 (JMJD1C antisense RNA 1)
- MIR1296 (microRNA 1296)
- MIR3924 (microRNA 3924)
- UBE2D1 (ubiquitin conjugating enzyme E2 D1)
- TFAM (transcription factor A, mitochondrial)
- CISD1 (CDGSH iron sulfur domain 1)
- IPMK (inositol polyphosphate multikinase)
- TMEM26 (transmembrane protein 26)
- RTKN2 (rhotekin 2)
- PHYHIPL (phytanoyl-CoA 2-hydroxylase interacting protein like)
- RHOBTB1 (Rho related BTB domain containing 1)
- ARID5B (AT-rich interaction domain 5B)
- LINC01289 (long independently transcribed non-coding RNA 1289)
- FAM13C (family with sequence similarity 13 member C)
- REEP3 (receptor accessory protein 3)
- EGR2 (early growth response 2)
- ADO (2-aminoethanethiol dioxygenase)
- CABCOCO1 (ciliary associated calcium binding coiled-coil 1)
- DKK1 (dickkopf Wnt signaling pathway inhibitor 1)
- PRKG1-AS1 (PRKG1 antisense RNA 1)
- JMJD1C (jumonji domain containing 1C)
- ANK3 (ankyrin 3)
- ZWINT (ZW10 interacting kinetochore protein)
- NKAIN3 (sodium/potassium transporting ATPase interacting 3)
- GGH (gamma-glutamyl hydrolase)
- TTPA (alpha tocopherol transfer protein)
- LOC100130298 (hCG1816373-like)
- BICC1 (BicC family RNA binding protein 1)
- MTRNR2L5 (MT-RNR2 like 5 (pseudogene))
- CHD7 (chromodomain helicase DNA binding protein 7)
- YTHDF3 (YTH N6-methyladenosine RNA binding protein F3)
- SFTPA1 (surfactant protein A1)
- MIR4470 (microRNA 4470)
- ZNF365 (zinc finger protein 365)
- CTNNA3 (catenin alpha 3)
- MTFR1 (mitochondrial fission regulator 1)
- ARMC1 (armadillo repeat containing 1)
- ASPH (aspartate beta-hydroxylase)
- BHLHE22 (basic helix-loop-helix family member e22)
- LOC401463
- LINC00251 (long independently transcribed non-coding RNA 251)
- CEP170 (centrosomal protein 170)
- OBSCN (obscurin, cytoskeletal calmodulin and titin-interacting RhoGEF)
- PDE7A (phosphodiesterase 7A)
- COPS5 (COP9 signalosome subunit 5)
- SNHG6 (small nucleolar RNA host gene 6)
- SNORD87 (small nucleolar RNA, C/D box 87)
- MCMDC2 (minichromosome maintenance domain containing 2)
- TCF24 (transcription factor 24)
- PTTG3P (pituitary tumor-transforming 3, pseudogene)
- PPP1R42 (protein phosphatase 1 regulatory subunit 42)
- CYP7B1 (cytochrome P450 family 7 subfamily B member 1)
- PREX2 (phosphatidylinositol-3,4,5-trisphosphate dependent Rac exchange factor 2)
- CRH (corticotropin releasing hormone)
- LINC00967 (long independently transcribed non-coding RNA 967)
- LINC01299 (long independently transcribed non-coding RNA 1299)
- PRKG1 (protein kinase cGMP-dependent 1)
- RRS1 (regulator of ribosome synthesis 1)
- RRS1-DT (RRS1 divergent transcript)
- ADHFE1 (alcohol dehydrogenase iron containing 1)
- DNAJC5B (DnaJ heat shock protein family (Hsp40) member C5 beta)
- MIR124-2HG (MIR124-2 host gene)
- MIR124-2 (microRNA 124-2)
- LOC286189
- TRIM55 (tripartite motif containing 55)
- C8orf44 (chromosome 8 putative open reading frame 44)
- VCPIP1 (valosin containing protein interacting protein 1)
- VXN (vexin)
- SGK3 (serum/glucocorticoid regulated kinase family member 3)
- C8orf44-SGK3 (C8orf44-SGK3 readthrough)
- MYBL1 (MYB proto-oncogene like 1)
- CSPP1 (centrosome and spindle pole associated protein 1)
- LOC100505718
- MIR548H4 (microRNA 548h-4)
- CLVS1 (clavesin 1)
- ARFGEF1 (ARF guanine nucleotide exchange factor 1)
- C8orf34 (chromosome 8 open reading frame 34)

Low copy number (763):
TSC22D3, TRIM43B, FOXN4, USP30-AS1, ALKBH2, PTPRB, LYZ, MIR1279, YEATS4, LRRC10, CCT2, MIR3913-1, MIR3913-2, UNG, SLC35E3, RAP1B, SNORA70G, LOC100507250, C12orf75, APPL2, NOPCHAP1, USP30, ZFC3H1, THAP2, FAABTP,
MRS2P2, TBC1D15, RAB21, ZFP3, CPSF6, KCNMB4, BEST3, CNOT2, CPM, SVOP, DAO, METAP2, HAL, ELK3, MIR331, MIR3685, AMDHD1, LINC00485, PAH, ASCL1, HCFC2, NFYB, NT5DC3, TDG, MIR3652,
HSP90B1, UQCC6, GLT8D2, GNPTAB, DRAM1, SYCP3, WASHC3, SPIC, ARL1, SLC17A8, SLC9A7P1, DEPDC4, SCYL2, MIR4303, MIR1251, APAF1, MIR135A2, LTA4H, UTP20, GAS2L3, TMEM263, CRY1, RIC8B, LOC100505978, TCP11L2,
MTERF2, CKAP4, CDK17, FICD, ISCU, SART3, CORO1C, SELPLG, TMEM119, LOC643770, TMPO-AS1, IKBIP, SNORA53, NUP107, MIR3922, INPP5A, WDR88, TSPAN8, IFNG, IL26, SAXO6, IL22, MDM2, ATXN7L3B, KCTD10,
MKRN9P, USP44, CCDC38, MIR5700, CEP83-DT, NUAK1, CLLU1-AS1, CLLU1, C12orf42, PLEKHG7, IGF1, PMCH, NUP37, PARPBP, MYBPC1, ACTR6, ALDH1L2, SSH1, LOC100507377, ALX1, TSPAN19, SLC6A15, RAB3IP, NR2C1, TMPO,
SLC25A3, SLC41A2, WASHC4, PTPRR, TRHDE-AS1, VHRT, MYL2, MMAB, UBE3B, GIT2, GOLGA2P5, BLTP3B, CEP83, MRPL42, SOCS2, SOCS2-AS1, LUM, KERA, EPYC, CCER1, MIR1827, LOC728739, PWP1, ASCL4, PRDM4,
RLIG1, CEP290, TMTC3, ZC3H11D, KITLG, RFX4, LOC100287944, BBS10, NTS, RASSF9, GLIPR1L1, CAPS2, MIR618, MIR617, MYF5, MYF6, MIR4699, WSCD2, CLCN5, LRRIQ1, PPP1CC, MIR4497, HVCN1, FAM222A-AS1, FAM222A,
ANAPC7, TCHP, TCTN1, ARPC3, RAD9B, MVK, ATP2A2, FAM216A, VPS29, GPN3, IFT81, C12orf76, ANKRD13A, NUDT4, SNRPF, NTN4, KRT19P2, MIR492, NDUFA12, VEZT, LOC100287792, TTI1, LOC728084, DCN, LINC00615,
CHPT1, PPTC7, OSBPL8, MIR1252, GLIPR1L2, GLIPR1, KRR1, ATP2B1-AS1, CCDC59, CSRP2, ZDHHC17, PPP1R12A, BTG1, OTOGL, TRHDE, FRS2, KCNC2, CCDC63, GLTP, TRPV4, LINC01547, UBE2N, VSTM2L, SNHG11, SNORA71D,
RPRD1B, TGM2, SNHG17, LINC00489, SNORA71E, SNORA71B, BPI, SNORA60, SNORA71A, ADIG, MROH8, RALGAPB, SNORA71C, KIAA1755, POC1B-GALNT4, GALNT4, DUSP6, SACK1D, TTC41P, DHX35, ATP2B1, CFAP410, KRTAP10-10, KRTAP10-5, KRTAP10-4,
KRTAP10-11, KRTAP12-4, KRTAP10-6, KRTAP12-3, KRTAP10-9, LRRC3, KRTAP12-1, LRRC3-DT, KRTAP10-8, KRTAP12-2, KRTAP10-2, TSPEAR-AS2, KRTAP10-1, KRTAP10-3, SUMO3, LIN7A, E2F7, PHLDA1, NAP1L1, UBC, MIR5188, DHX37, LINC00943, AACS, LGR5,
METTL25, KRT16P2, GPM6A, ACSS3, NEDD1, RPN2, LINC00163, PICSAR, NNAT, GHRH, MANBAL, BLCAP, CTNNBL1, PPP1R16B, LOC339568, SLC32A1, ACTR5, STAB2, LOC643339, GATD3, PWP2, ICOSLG, UBE2G2, AIRE, PFKL,
CMKLR1, PTPRQ, MIR3612, LINC00939, LINC00944, LOC100128554, PDXK, RRP1B, LOC284837, RRP1, CSTB, LOC440117, SLX9, SSR4P1, ITGB2, ITGB2-AS1, LOC100129027, SRC, EEA1, POC1B, LBP, SHROOM2, ANO4, DNMT3L, PLCG1,
LPIN3, EMILIN3, CRYAA, MAFB, POFUT2, LOC642852, ARHGAP40, FGD6, RFLNA, LINC01619, RTL4, AGPAT3, COL18A1-AS2, SPATC1L, FTCD, PCBP3, COL6A1, COL6A2, KRTAP10-7, POLR3B, ABTB3, ZHX3, TOP1, ACACB, MCM3AP-AS1,
LSS, TRAPPC10, SLC5A8, TMCC3, SIK1, TRPM2, KRTAP10-12, PAWR, LINC00507, SCARB1, MCM3AP, YBEY, DIP2A-IT1, MYO1H, LINC00313, NDUFB8, HIF1AN, WNT8B, SLF2, TWNK, PDZD7, KAZALD1, MIR608, SFXN3, MRPL43,
LZTS2, SEMA4G, CFAP58, NR1H4, GSTO1, MIR4482, MIR609, MIR936, COL17A1, SFR1, SLK, SEC31B, NAV3, PTTG1IP, ARMS2, MIR3941, PLEKHA1, NSMCE4A, ATE1, SPMIP5, PNLIP, PNLIPRP2, PNLIPRP1, PNLIPRP3, CCDC172,
MIR3663, VAX1, C21orf58, PCNT, EMX2, EMX2OS, KCNIP2, KCNIP2-AS1, HPS6, MIR3158-2, MIR3158-1, NPM3, FGF8, OGA, FBXW4, DPCD, POLL, FAM204A, NANOS1, PRLHR, TIAL1, BAG3, INPP5F, MIR4682, MCMBP,
BLOC1S2, SNORA12, CHUK, CWF19L1, SCD, OLMALINC, FBXO31, LBX1-AS1, LBX1, TLX1NB, TLX1, CFAP43, LINC00319, INA, PCGF6, ADARB1, STN1, LINC02393, ADRA2A, RPL13AP6, BTBD16, PDCD4-AS1, BBIP1, MIR4680, SMNDC1,
PDZD8, TDRD1, MIR2110, ADRB1, PLEKHS1, NHLRC2, MIR4483, DCLRE1A, CASP7, ENO4, HSPA12A, ADD3-AS1, NCOR2, GPAM, ADD3, SNORA19, COL18A1-AS1, SLC25A28, NKX2-3, CUTC, ERLIN1, S100B, PRDX3, RAB11FIP2, NT5C2,
PKD2L1, SEC23IP, DMBT1L1, C10orf88, FAM24A, LOC399815, FAM24B, BTRC, ZDHHC6, CALHM3, NEURL1, TAF5, MIR1307, ATP5MK, RPEL1, TACC2, GARIN6, SMC3, DUSP5, TRUB1, HABP2, FHIP2A, SHTN1, KCNK18, XPNPEP1,
VWA2, EIF3A, COX15, ENTPD7, SH3PXD2A-AS1, PDCD4, PIPSL, SLC35G1, GOT1, CNNM1, MIR1287, MIR4685, HPS1, R3HCC1L, SYT1, CPN1, DNMBP-AS1, SLC19A1, CRADD, IKZF5, PSTK, MIR146B, LDB1, PPRC1, NOLC1,
ELOVL3, PITX3, SFXN4, MIR4681, SHOC2, DENND10, CACUL1, AS3MT, CYP17A1, ACTR1A, C10orf120, CUZD1, FAM24B-CUZD1, PAX2, CYP2C8, WDR11, TMTC2, PLCE1-AS1, MARCHF5, MARK2P9, GFRA1, NRAP, FRA10AC1, HHEX, CYP26A1,
CYP26C1, CEP55, TBC1D12, SLC18A2, PYROXD2, ABCC2, BUB3, HMX2, PLXNC1, C10orf95, C10orf95-AS1, NFKB2, PSD, FBXL15, CUEDC2, SLC68A1, ARMH3, BORCS7-ASMT, BORCS7, SUFU, CNNM2, ACSM6, ACSL5, WDR11-DT, BTAF1,
FGFBP3, TNKS2, NUDT9P1, PPP1R3C, CPEB3, LCOR, PCNX4, NOC3L, ENTPD1, CC2D2B, BLNK, MIR4295, TECTB, EXOC6, TEX36-AS1, HELLS, LGI1, PCGF5, UBTD1, C10orf62, ANKRD2, CRTAC1, MARVELD1, OAT, GOLGA7B,
ABRAXAS2, DNMBP, GPR26, TPH2, ARL3, SFXN2, TCTN3, RPP30, APBA1, HECTD2, ANKRD1, FRAT2, FRAT1, CCNJ, ZNF518A, MIR3157, OPALIN, LOC283038, MMP21, FLJ37035, TEX36, EDRF1, DNTT, CYP2C19, ZNF664-RFLNA,
SAMHD1, UROS, BCCIP, MIR4484, ZDHHC16, HOGA1, PGAM1, MORN4, EXOSC1, PI4K2A, AVPI1, NKX1-2, EEF1AKMT2, FAM53B, IFIT5, ACADSB, ZRANB1, MIR4296, CHST15, HMX3, GBF1, SORBS1, TRIM8, LINC00502, CCDC186,
CYP2C9, GSTO2, SLIT1-AS1, CYP2C18, FGFR2, TM9SF3, AFAP1L2, BRI3BP, FFAR4, RBP4, MMS19, LINC00865, KIF20B, FLJ37201, DHX32, SFRP5, ZFYVE27, PDE6C, MIR107, CUBN, SLC16A12, NUTM2D, WBP1L, PDLIM1, ALDH18A1,
ARHGAP19, HECTD2-AS1, FAM245A, HTR7, PANK1, IFIT1B, IFIT1, PRMT2, CPXM2, RRP12, RGS10, LINC00290, ABLIM1, KIF11, PIK3AP1, IDE, TCF7L2, IFIT3, NPS, MIR3944, CALY, FUOM, PRAP1, ECHS1, SPRN,
ZNF511, TUBGCP2, CLRN3, GUCY2GP, INSYN2A, RBM20, RBL1, IFIT2, LINC01168, LOXL4, VTI1A, FOXI2, ADAM8, SCART1, HTRA1, CHD6, NKX6-2, PPFIA2, MKI67, ADGRA1, LHPP, CASC2, FANK1, ALOX15, MYOF,
MIR4679-2, MIR4679-1, SH3PXD2A, PLPP4, MIR202, UTF1, VENTX, KNDC1, PTPRE, C10orf90, CTAGE7P, MIR4297, GLRX3, PAOX, MIR4678, FEM1A, PLCE1, ATRNL1, TLL2, DIP2A, C10orf143, EBF3, FAS-AS1, FAS, MINPP1,
ARHGAP19-SLIT1, PCDHA11, LIPF, STAMBPL1, ACTA2, ANKRD22, BNIP3, LINC01164, PPP2R2D, GRK5, LIPN, MIR548D2, MIR548AA2
